cilnidipine
Homo sapiens, DSigDB

Evidence: PubChem bioassay activity

Targets (9):
- AHR (aryl hydrocarbon receptor): Potency 0.9439 uM; AhR Potency (uM) 0.943918 uM
- AR (androgen receptor): Potency 21.3138 uM; Potency 26.6032 uM; AR Potency (uM) 26.6032 uM
- ESR1 (estrogen receptor 1): Potency 23.9145 uM; Ratio Potency (uM) 26.8325 uM
- GMNN (geminin DNA replication inhibitor): Potency 29.8554 uM
- NFE2L2 (NFE2 like bZIP transcription factor 2): Ratio Potency (uM) 10.5901 uM
- NR1H4 (nuclear receptor subfamily 1 group H member 4): Ratio Potency (uM) 7.49722 uM; Potency 9.4384 uM
- NR3C1 (nuclear receptor subfamily 3 group C member 1): Potency 10.6822 uM
- PPARG (peroxisome proliferator activated receptor gamma): Potency 18.8322 uM
- PRKN (parkin RBR E3 ubiquitin protein ligase): Potency 5.1735 uM
